Organism: Homo sapiens
Source: Alliance of Genome Resources disease annotations
Evidence codes: IAGP association of genotype and phenotype

Associated genes (1):
- PKD1L1 (polycystin 1 like 1, transient receptor potential channel interacting): implicated, IAGP

Disease: visceral heterotaxy 8
A visceral heterotaxy that is characterized by visceral situs inversus associated with complex congenital heart malformations caused by defects in the normal left-right asymmetric positioning of internal organs and that has material basis in homozygous or compound heterozygous mutation in the PKD1L1 gene on chromosome 7p12.
Identifier: DOID:0051022
Synonyms: HTX8; Visceral Heterotaxy 8, Autosomal
Parent terms: is a autosomal recessive disease; is a Visceroatrial Heterotaxy, Autosomal Recessive
